TG(24:0/20:4(5Z,8Z,11Z,14Z)/22:5(4Z,7Z,10Z,13Z,16Z))
Homo sapiens, Harmonizome dataset HMDB Metabolites of Enzymes

Link: http://www.hmdb.ca/metabolites/HMDB47477
Set type: metabolite
Association: protein-metabolite associations by manual literature curation
Measurement: association by literature curation

Genes (34):
- APOA1 (apolipoprotein A1)
- APOA4 (apolipoprotein A4)
- APOA5 (apolipoprotein A5)
- APOB (apolipoprotein B)
- APOC3 (apolipoprotein C3)
- APOE (apolipoprotein E)
- CD36 (CD36 molecule (CD36 blood group))
- CEL (carboxyl ester lipase)
- CES1 (carboxylesterase 1)
- CETP (cholesteryl ester transfer protein)
- CPT1A (carnitine palmitoyltransferase 1A)
- CPT1B (carnitine palmitoyltransferase 1B)
- CPT2 (carnitine palmitoyltransferase 2)
- DGAT1 (diacylglycerol O-acyltransferase 1)
- DGAT2 (diacylglycerol O-acyltransferase 2)
- LIPA (lipase A, lysosomal acid type)
- LIPC (lipase C, hepatic type)
- LIPE (lipase E, hormone sensitive type)
- LIPF (lipase F, gastric type)
- LIPG (lipase G, endothelial type)
- LPL (lipoprotein lipase)
- MGLL (monoglyceride lipase)
- MOGAT1 (monoacylglycerol O-acyltransferase 1)
- MOGAT2 (monoacylglycerol O-acyltransferase 2)
- MOGAT3 (monoacylglycerol O-acyltransferase 3)
- MTTP (microsomal triglyceride transfer protein)
- P4HB (prolyl 4-hydroxylase subunit beta)
- PLB1 (phospholipase B1)
- PNLIP (pancreatic lipase)
- PNLIPRP1 (pancreatic lipase related protein 1)
- PNLIPRP2 (pancreatic lipase related protein 2 (gene/pseudogene))
- PNPLA3 (patatin like domain 3, 1-acylglycerol-3-phosphate O-acyltransferase)
- PNPLA4 (patatin like domain 4, phospholipase and triacylglycerol lipase)
- SLC27A1 (solute carrier family 27 member 1)
